GO term: MAP kinase kinase activity
Species: Schizosaccharomyces pombe
Database: Gene Ontology annotations
Description: Catalysis of the concomitant phosphorylation of threonine (T) and tyrosine (Y) residues in a T-X-Y motif in the activation loop of a MAP kinase (MAPK) substrate.
Identifier: GO:0004708
Synonyms: ERK activator kinase activity; MAPK activator activity; MAPKK activity
Parent terms: is a protein serine/threonine/tyrosine kinase activity
Aspect: molecular function
Evidence codes: EXP inferred from experiment; IBA biological aspect of ancestor; IDA direct assay; IEA electronic annotation; IMP mutant phenotype

Genes annotated directly (4):
- byr1 (MAP kinase kinase Byr1): enables, IDA (has input spk1) PMID:11683500; EXP (happens during cellular response to nitrogen starvation; has input spk1; part of G1 to G0 transition involved in cell differentiation) PMID:33823663; IMP (has input spk1; part of pheromone response MAPK cascade) PMID:8413241; IEA; 1 more
- pek1 (MAP kinase kinase Pek1): enables, IDA (has input pmk1; part of cell integrity MAPK cascade) PMID:10365961; EXP (has input pmk1) PMID:10591634; EXP (has input pmk1) PMID:17881729; IEA; 1 more
- wis4 (MAP kinase kinase kinase Wis4): enables, IDA (has input wis1; part of stress-activated MAPK cascade) PMID:9321395
- wis1 (mitogen-activated protein kinase kinase Wis1): enables, IDA (has input sty1; part of stress-activated MAPK cascade) PMID:10398679; EXP (has input sty1; occurs in cytoplasm) PMID:12181336; IDA (has input sty1; part of stress-activated MAPK cascade) PMID:7501024; IMP (has input sty1) PMID:7657164; 6 more
